ZNF687 (zinc finger protein 687)
Homo sapiens, ChEA3 tissue library, fibroblast

Content: genes co-expressed with the factor in samples of this tissue

Co-expressed genes (300):
LLGL1 FBXL19 PLCG1 TBC1D16 BCR SEMA4C PRRC2A HCFC1 SPINDOC EEF2 TRIM28 PELP1 ZNF646 SMARCD1 ACIN1 GCN1 CELSR3 NBEAL2 MID1IP1 PBX2 RCC2 PRRC2B NACC1 CBX2 RCOR2
ERBB2 CHD4 EPHB4 MTA1 SYMPK ZBTB12 CHD8 GTF3C1 MIDN RIMS4 ZNF496 BRD2 TRAF4 TCF20 EP300 MTOR CCAR2 TCF3 TENT5B URB1 N4BP3 CAD PTPRS MED22 STRN4
KMT2B TRRAP EXTL3 GOLGA2P7 BAG6 DGKZ FASN SPTBN2 ATXN7L3 EHMT1 SALL2 SMCR8 SREBF2 HNRNPL TKT INTS1 EHMT2 POLR1A PDPR VARS2 GTPBP1 AFDN GIGYF1 NSD1 ZMYM3
ILF3 RNF44 PRR12 HTT ARVCF KDM4A RABL6 KDM4B CARM1 OBSL1 LPCAT1 PTBP1 CCDC88C EPB41 SYNGAP1 AMER1 BCL9 ARHGAP45 DOT1L MAML1 F11R SCAP CROCC HUWE1 KMT2D
AKAP8L UBE2O NEURL4 SMG5 LRATD2 RPTOR GPRIN2 BAHD1 DENND1C SNRNP200 AIF1L SOX13 RPS6KA1 NOTCH1 ZNF532 ARAP3 LIN28A NUFIP2 MBTD1 PATZ1 KDM5C USP19 ADAR AMBRA1 HIRA
FAM131B KDM1A KIF26A PDZD4 RBM15B PNMA3 MAP7 KNDC1 AXIN1 KIF21B SEMA4D ACACA CACNA1B TMEM94 AP1M2 DDX39B DIDO1 ZNF609 UBR4 WSCD1 NECTIN1 UPF1 DDB1 SCRIB CECR2
VRTN RP5-1187M17.10 STK35 KDM2A SMARCA4 SALL4 GGA3 ARID1A MARK2 FOXK2 SETDB1 PHC1 PLEKHG6 ITPK1 KCNK5 CAPN15 BEND4 DENND11 PRSS50 MEX3A ADGRL1 DUSP16 PLCB3 NHSL3 TMEM151B
CBS MEGF8 MYCN SMO WNK2 KHSRP LIG3 HERC2 RAC3 DHCR24 SRCAP PLXNB1 IGF2BP1 SPINT1 PPP1R26 DNM2 USP9X TRAF7 EPHA1 TUBB2B IGSF9B ZNF48 ZBED10P AP3D1 BRD1
LEMD2 ADCY1 CRKL SLC25A29 FOXO4 OBSCN LDB1 TMEM125 JARID2 REPIN1 TEAD2 CDC42BPB MGRN1 FAM169A HIC2 LRIG1 NUMA1 KCNQ2 DLG4 DDX17 ATXN2L FGFR1 GATAD2A FRAS1 ATXN1L
GLYR1 SLC6A6 CDK18 EIF4B HNRNPA0 KDF1 CARMIL2 FAM53C MECP2 ARHGAP4 ITM2C JPH3 CACNA2D2 ARHGEF11 MYBBP1A CBLC DAG1 LONP1 FZD7 PRPF8 WDR6 FGFR2 SENP3 MYO18A CNOT1
NOP9 CELF1 COBL YBX2 FAM193B ZNF512B CXADR CAMSAP3 GRAMD1A CMTM4 CPSF7 DDR1 RAB11FIP4 CGNL1 TAOK2 KLHDC7A PHRF1 DHX37 FGFR4 GALNT17 TRIM71 ANO9 GLDC CLDN6 WDR82
PPM1H CAMKV ZC3H7B ZCCHC3 GRIK5 MED25 LRBA PPP1R16B UBR5 ZNF282 NUP210 CACHD1 LHFPL4 STK26 MDN1 ADD2 TCOF1 PRKCQ PCDH1 SH2B1 CGN ZBED4 MPP2 SYT6 MEX3C
